GO term: chromocenter
Species: Bos taurus
Database: Gene Ontology annotations
Description: A region in which centric, heterochromatic portions from more than one chromosomes form a compact structure.
Identifier: GO:0010369
Parent terms: is a intracellular membraneless organelle
Child terms with annotated genes: perinucleolar chromocenter (2)
Aspect: cellular component
Evidence codes: IBA biological aspect of ancestor; IEA electronic annotation

Genes annotated directly (1):
- MBD6 (methyl-CpG binding domain protein 6): is active in, IBA | located in, IEA

Genes annotated directly: located in, IEA (4):
- AURKB (aurora kinase B)
- OIP5 (Opa interacting protein 5)
- SALL1 (spalt like transcription factor 1)
- TRIM66 (tripartite motif containing 66)

Further genes annotated to more specific terms (2):
TINF2, PIWIL2
